AKR1D1
Homo sapiens, miEAA, miRTarBase mature

microRNAs (18):
- hsa-miR-670-3p
- hsa-miR-660-3p
- hsa-miR-2276-3p
- hsa-miR-4268
- hsa-miR-3658
- hsa-miR-1247-3p
- hsa-miR-1304-3p
- hsa-miR-1277-5p
- hsa-miR-6741-3p
- hsa-miR-6749-3p
- hsa-miR-5193
- hsa-miR-4638-5p
- hsa-miR-1-3p
- hsa-miR-335-3p
- hsa-miR-1307-3p
- hsa-miR-4284
- hsa-miR-1298-5p
- hsa-miR-6890-3p
